Organism: Homo sapiens
Source: Enrichr library Jensen TISSUES
Set type: genes or proteins expressed in a tissue or cell type
Resource: http://tissues.jensenlab.org/

Genes (9):
NANS MUC5B MUC2 PUS3 PRSS50 SLC25A1 SSC5D PHF13 MUC7

Gene set: Respiratory_mucus
